Organism: Macaca mulatta
Source: Gene Ontology annotations
Aspect: biological process
Evidence codes: IBA biological aspect of ancestor; IEA electronic annotation

Genes annotated directly (2):
- ROCK2 (Rho associated coiled-coil containing protein kinase 2): involved in, IBA
- ROCK1 (Rho associated coiled-coil containing protein kinase 1): involved in, IBA

Genes annotated directly: involved in, IEA (5):
- IQSEC1 (IQ motif and Sec7 domain ArfGEF 1)
- IQSEC2 (IQ motif and Sec7 domain ArfGEF 2)
- RAP1A (RAP1A, member of RAS oncogene family)
- RAP1B (RAP1B, member of RAS oncogene family)
- RAPGEF2 (Rap guanine nucleotide exchange factor 2)

Further genes annotated to more specific terms (169):
LRRTM3, DUSP22, CAMSAP3, DUSP3, ARHGAP6, SYNDIG1, EPHA2, TSC1, MYO1C, GREM1, RNF7, KDR, TEK, CRTAC1, S1PR2, SNCA, IKBKB, RHOD, ARHGAP4, OGT, VEGFA, EIF4G1, MACF1, F11R, ABL1,
ACVRL1, ACE, RAP2A, RHOG, LSAMP, LIN7A, MDGA1, EPHB2, CLSTN2, PTPRJ, CAPN2, AGT, NEGR1, IL1RAPL1, LRFN4, CUX2, SRGAP1, BDNF, SDC2, APOD, MYCBP2, ICAM5, IL17A, LIN7B, WNT7A,
SRGAP2, VCL, RTN4, CARMIL3, CLASP1, RAB40C, NRP1, IGSF11, FERMT2, CBLN1, NAE1, SEMA4D, DLG4, VAPA, LIMCH1, EPHA3, SEMA4A, HTR4, NPHP4, PTPN13, COL16A1, CLSTN3, ASIC1, MARK1, GPM6B,
DLC1, CTNNB1, IL1RAP, PPP1R9B, THY1, EPHB1, EPHB3, SEMA4C, WNT5A, CRB3, GHRL, GPRASP3, SRPX2, MYOC, PTK2B, LRRC4B, ARHGAP32, CASKIN1, LRRC4C, LDB1, NLGN4X, DOCK10, PPM1F, EFNA5, DMTN,
SNAI2, SLK, RCC2, CDC45, NTNG2, SNAI1, GDF2, PRICKLE1, CLASP2, PRICKLE2, SLITRK6, NECTIN3, LRP4, EPHA7, SLITRK5, OSBPL3, UBE3B, SLITRK4, RAC1, ACE2, MAP1B, NEURL1, WNT4, OPCML, PEAK1,
IL1B, IL1RAPL2, RAB17, GRID2, RTN4R, CORO1C, ARHGEF15, TBX5, IRX3, PRKACA, PRKCA, CRMP1, GPC4, WNT3A, ITGB1BP1, HRG, CPEB3, TNF, ARHGAP33, LHFPL4, SLITRK2, SETD5, NTN1, LRFN5, VSTM5,
PTPRS, DLG5, PDZD11, CNTNAP2, APP, PHLDB2, SLITRK3, DCX, CLSTN1, NLGN1, NTM, CYFIP2, NPHP1, SRGAP3, ZDHHC8, RAC3, ACTG1, ANKRD28, PRKCH

GO term: regulation of cell junction assembly
Any process that modulates the frequency, rate or extent of cell junction assembly.
Identifier: GO:1901888
Parent terms: is a regulation of cellular component biogenesis; is a regulation of cellular component organization
Regulates: regulates cell junction assembly
Child terms with annotated genes: regulation of synapse assembly (101); regulation of cell-substrate junction assembly (50); negative regulation of cell junction assembly (23); positive regulation of cell junction assembly (56); regulation of gap junction assembly (7); regulation of bicellular tight junction assembly (17)
